valdecoxib pharmacodynamics pathway
Rattus norvegicus, Rat Genome Database Pathway Ontology annotations

The pathway of valdecoxib-target interaction and of the biochemical or physiological responses to drug. The drug is a selective cyclooxygenase-2 inhibitor. Currently, the prodrug parecoxib is being used as valdecoxib has been removed from the market because its side effects risks.

Identifier: PW:0001696
Parent terms: is a valdecoxib drug pathway
Evidence codes: ISO sequence orthology

Genes annotated directly: ISO from SMPDB (27):
- Alox12b (arachidonate 12-lipoxygenase, 12R type)
- Cyp2u1 (cytochrome P450, family 2, subfamily u, polypeptide 1)
- Pla2g4b (phospholipase A2 group IVB)
- Tbxas1 (thromboxane A synthase 1)
- Gpx1 (glutathione peroxidase 1)
- Ggt1 (gamma-glutamyltransferase 1)
- Alox5 (arachidonate 5-lipoxygenase)
- Akr1c3 (aldo-keto reductase family 1, member C3)
- Ptges (prostaglandin E synthase)
- Ptgs1 (prostaglandin-endoperoxide synthase 1)
- Ltc4s (leukotriene C4 synthase)
- Cyp2c79 (cytochrome P450, family 2, subfamily c, polypeptide 79)
- Cyp2j4 (cytochrome P450, family 2, subfamily j, polypeptide 4)
- Ptgs2 (prostaglandin-endoperoxide synthase 2)
- Cyp4f18 (cytochrome P450, family 4, subfamily f, polypeptide 18)
- Ephx2 (epoxide hydrolase 2)
- Ptgds (prostaglandin D2 synthase)
- Alox12 (arachidonate 12-lipoxygenase, 12S type)
- Ptgis (prostaglandin I2 synthase)
- Alox15 (arachidonate 15-lipoxygenase)
- Prxl2b (peroxiredoxin like 2B)
- Cbr1 (carbonyl reductase 1)
- Alox15b (arachidonate 15-lipoxygenase, type B)
- Cyp2b3 (cytochrome P450, family 2, subfamily b, polypeptide 3)
- Cyp2e1 (cytochrome P450, family 2, subfamily e, polypeptide 1)
- Cyp4f6 (cytochrome P450, family 4, subfamily f, polypeptide 6)
- Lta4h (leukotriene A4 hydrolase)
